Organism: Homo sapiens
Source: DSigDB
Evidence: PubChem bioassay activity

Targets (11):
- CYP2C19 (cytochrome P450 family 2 subfamily C member 19)
- EPHX2 (epoxide hydrolase 2)
- INS (insulin)
- MRGPRX1 (MAS related GPR family member X1)
- NFKB1 (nuclear factor kappa B subunit 1)
- NPC1 (NPC intracellular cholesterol transporter 1): Potency 1.122 uM
- OXTR (oxytocin receptor)
- RAB9A (RAB9A, member RAS oncogene family): Potency 0.5623 uM
- RELA (RELA proto-oncogene, NF-kB subunit)
- SMARCA2 (SWI/SNF related BAF chromatin remodeling complex subunit ATPase 2)
- SMN2 (survival of motor neuron 2, centromeric): Potency 11.2202 uM

Compound: CHEMBL193888
